# four-way junction helicase activity

Organism: Xenopus laevis
Source: Gene Ontology annotations
Aspect: molecular function
Evidence codes: ISS sequence or structural similarity

Unwinding a DNA helix of DNA containing four-way junctions, including Holliday junctions, driven by ATP hydrolysis.

Genes annotated directly (1):
- blm.S (Bloom syndrome RecQ like helicase S homeolog): enables, ISS

Identifier: GO:0009378
Synonyms: ATP-dependent four-way junction DNA helicase activity; ATP-dependent four-way junction helicase activity
Parent terms: is a DNA helicase activity
